Relations of Homo sapiens SCARNA23 in curated interaction databases, through Pathway Commons

SCARNA23 interacts with SIRT7 (BioGRID) [PMID 26867678].